Organism: Homo sapiens
Source: Harmonizome dataset GeneRIF Biological Term Annotations
Set type: biological term
Association: gene-biological term associations from literature-supported statements describing functions of genes
Measurement: association by literature curation

Genes (23):
- AICDA (activation induced cytidine deaminase)
- ATXN1 (ataxin 1)
- BAX (BCL2 associated X, apoptosis regulator)
- CFTR (CF transmembrane conductance regulator)
- CTTNBP2 (cortactin binding protein 2)
- DAZAP1 (DAZ associated protein 1)
- DDX1 (DEAD-box helicase 1)
- FOXO3 (forkhead box O3)
- HEXIM1 (HEXIM P-TEFb complex subunit 1)
- IL1B (interleukin 1 beta)
- MIR128-1 (microRNA 128-1)
- NUP153 (nucleoporin 153)
- NUP98 (nucleoporin 98 and 96 precursor)
- PHOX2B (paired like homeobox 2B)
- RTCB (RNA 2',3'-cyclic phosphate and 5'-OH ligase)
- RTRAF (RNA transcription, translation and transport factor)
- SKP2 (S-phase kinase associated protein 2)
- TDP1 (tyrosyl-DNA phosphodiesterase 1)
- TNF (tumor necrosis factor)
- TOP1 (DNA topoisomerase I)
- TOP2A (DNA topoisomerase II alpha)
- TP53 (tumor protein p53)
- TSLIG3B (tRNA splicing ligase complex subunit 3B)

Gene list: transcriptiondependent
